# PMC3712008 F3

Organism: Homo sapiens
Source: Enrichr library PFOCR Pathways 2023
Set type: genes read from a pathway figure of a published paper
Resource: https://pfocr.wikipathways.org/

Genes (21):
CCND1, CDK2, CDK4, CDK6, CDKN1A, CDKN1C, CDKN2B, CDKN2C, CDKN2D, ERBB2, FGFR1, GATA3, IGF1R, JUN, MAP2K4, MAP3K1, PIK3CA, PTEN, RB1, ZFP703, ZNF703

Study: PMC3712008
